ZNF567 (zinc finger protein 567)
Homo sapiens, ChEA3 tissue library, breast

Content: genes co-expressed with the factor in samples of this tissue

Co-expressed genes (300):
AP006285.1, AP006285.2, CFAP97D1, ASB11, FAM221A, ZNF321P, ZNF791, DACT3, RP11-124D2.7, AC069542.1, RP11-809N15.3, ZBTB8B, DHODH, AC110926.4, LILRA5, RP11-307A17.2, PABIR3, ZNF283, ECD, AC010886.2, PAPOLG, ZNF483, FUT1, HAMP, RPS6P20,
HOATZ, LINC03042, AC025335.1, ZNF556, ELOCP33, MYL10, ZNF726, RP11-209M4.1, AC016712.1, ATP1A4, ZNF716, NAP1L6P, RP5-1198O20.5, NMNAT1, CTC-539A10.7, FAM221B, ST8SIA5, TMEM266, DEPDC4, LRRC19, LRRC57, IDO2, EBPL, SLC24A4, SLC19A4P,
IGHVII-20-3, SLC26A8, TSLIG3C, CRIPTO, ACTG1P9, SETDB2, OLAH, BRDT, RP11-52B19.10, DAND5, CNBD2, HAP1, LRRC37A5P, C20orf144, BNIP3P28, PRR23C, RP11-208P4.1, RP4-701O16.5, AL354828.2, GEMIN6, TSSC2, TAF8, ZNF596, MTFMT, AS3MT,
AC111200.2, NDE1P2, LRRC34, MRLN, SPACA6, ENPP6, RP11-266L9.1, NANOG, RP11-506B6.7, ZNF583, RP11-820K3.3, GTPBP10, DIRAS2, RP5-961K14.2, RP11-365F18.3, RP11-310N16.1, ZIM3, IZUMO2, SGSM1, RP1-296G17.3, OR7D2, HSCB, PCDHGA6, CRIPTO3, RP1-217P22.2,
SEC14L6, RP11-58E21.1, CTD-2192J16.17, ARHGAP42P5, ESYT3, WBP2NL, NIM1K, RP11-77H9.1, MTCO1P25, TCEANC2, CIBAR1P2, BNIP3P37, LINC02210, DLEU1, AC063976.7, PIF1, OLA1P2, SLC25A34, HSPE1P10, LMNTD1, CA5A, RP11-339B9.1, FCAR, TERB1, C2orf81,
ASB18, MSANTD1, SMCO4, ZNF492, CTD-2245F17.3, TANGO2, GPR82, HYKK, DUSP19, RP11-429P3.2, SENP7, ZNF843, RP11-231P20.2, PNLIPRP1, VSIG1, ZNF345, RP11-266I3.1, SLC36A2, ZNF383, ZNF713, RP11-359H18.2, CCL16, PSPN, IL10, ZNF566,
NSRP1, ST18, CDHR4, CRPPA, RP11-586D19.1, CA14, TYW5, SLC71A3P, ACBD7, PCDH11Y, AKAP5, EIF3EP2, RP11-321E2.2, TNFRSF9, ZNF442, CH17-60O17.11, IGHVII-44-2D, AMDHD1, XXBAC-BCX105G6.12, CTD-2521M24.4, LCA5L, DCDC1, RP11-111M22.2, RP11-1109M24.14, TMEM116,
BBS5, RP11-114G11.3, RFTN2, C10orf143, FAAP24, CCDC150, FRRS1L, TAS2R4, LPO, SIGLEC10, BCL2L15, NLRP12, TCF23, ZNF724, TIMM23B, TERB2, MORN3, SPATA2P1, CCNB3P1, SPIRE2, EIF1AY, RP11-617J18.1, NKAPP1, ODCP, RYR3,
SLC22A20P, METTL2B, AFMID, C8orf74, AL354828.1, ZKSCAN7, HMGB1P39, RP11-551L14.4, PLA2G4C, ZNF737, PSMD10P2, LRTOMT, SCIMP, RNF125, CCR4, AP4S1, DUSP28, ZNF684, OTUD6A, RP1-34L19.1, NRXN3, SH2D3A, TARS3, DNAJC24, OR6K1P,
ZNF347, CEP112, AIRE, RP3-499B10.3, MOBP, ZNF665, ZNF320, DAPK2, METTL6, UQCRHL, XPNPEP3, ZNF253, NDST3, C2CD3, AC019109.1, ABCB5, FOXL2NB, SF3A3P1, RAB42, SFI1, KCNG4, SCAI, BEST1, POLR2D, ZBTB25,
AICDA, MAP3K15, GTF2IP11, ZNF829, CTD-2568A17.1, SLC35E3, ATCAY, PDE12, FTLP6, ZNF674, SLC52A1, ZNF397, MROH8, TBPL2, PUS10, RP11-2I17.1, ZNF554, RP11-763B22.11, C2orf80, KCTD19, SLC5A5, CRYBB2P1, CD160, ZNF891, MTND4P30,
PLCXD1, NPFFR1, APOBEC3D, SLC47A1, MORN4, PRXL2C, COQ6, TMEM68, TUNAR, UBE2L5, ZNF430, GRIK2, C19orf25, CASP16P, ZRANB3, GIMAP1, CPT1C, MANSC1, CRYZL1, CSF2RA, INSL6, ZNF669, ZNF793, ABHD1, UBE2Q2P2
